Organism: Homo sapiens
Source: Enrichr library Jensen TISSUES
Set type: genes or proteins expressed in a tissue or cell type
Resource: http://tissues.jensenlab.org/

Genes (11):
- FBP1 (fructose-bisphosphatase 1)
- GLYCTK (glycerate kinase)
- GPR152 (G protein-coupled receptor 152)
- ME1 (malic enzyme 1)
- ME2 (malic enzyme 2)
- MT-TG (mitochondrially encoded tRNA glycine)
- NXT2 (nuclear transport factor 2 like export factor 2)
- RGL3 (ral guanine nucleotide dissociation stimulator like 3)
- SLC12A2 (solute carrier family 12 member 2)
- SLC25A16 (solute carrier family 25 member 16)
- SPX (spexin hormone)

Set: Mesophyll
